Organism: Homo sapiens
Source: MSigDB 2026.2.Hs, GO molecular function

Members (7):
DUSP10, DUSP16, MAP2K4, MAPK14, NFATC1, PRMT1, TAB1

Gene set: GOMF_MITOGEN_ACTIVATED_PROTEIN_KINASE_P38_BINDING
mitogen-activated protein kinase p38 binding
Exact source: GO:0048273
